# pre-miRNA processing

Organism: Danio rerio
Source: Gene Ontology annotations
Aspect: biological process
Evidence codes: IBA biological aspect of ancestor; IDA direct assay; IEA electronic annotation; IGI genetic interaction; IMP mutant phenotype; ISS sequence or structural similarity

A process involved in the conversion of a pre-microRNA transcript into a mature microRNA molecule.

Genes annotated directly (7):
- ago2 (argonaute RISC catalytic component 2): acts upstream of or within, IDA PMID:20448148; IMP PMID:20448148 | involved in, IBA; IEA
- lin28ab (lin-28 RNA binding posttranscriptional regulator Ab): involved in, ISS; IBA
- dicer1 (dicer 1, ribonuclease III): acts upstream of or within, IMP PMID:15774722; IMP PMID:20448148 | acts upstream of or within positive effect, IDA PMID:31029426; IGI with tarbp2 PMID:31029426 | involved in, IEA; ISS; IBA
- lin28aa (lin-28 RNA binding posttranscriptional regulator Aa): involved in, IBA
- ago3a (argonaute RISC catalytic component 3a): involved in, IBA
- tarbp2 (TAR (HIV) RNA binding protein 2): involved in, IEA
- ago3b (argonaute RISC catalytic component 3b): involved in, IBA

Identifier: GO:0031054
Synonyms: pre-microRNA processing
Parent terms: is a miRNA processing
